Trrap
Mus musculus, miEAA, NPInter mature

microRNAs (12):
- mmu-miR-764-3p
- mmu-miR-214-3p
- mmu-miR-6240
- mmu-miR-216b-5p
- mmu-miR-10b-3p
- mmu-miR-3099-3p
- mmu-miR-759
- mmu-miR-10a-3p
- mmu-miR-125a-3p
- mmu-miR-542-3p
- mmu-miR-679-5p
- mmu-miR-216a-5p
